microRNA set: cell communication by electrical coupling (GO:0010644)
Species: Homo sapiens
Database: miEAA, GO Annotations indirect mature

microRNAs (22):
hsa-miR-636, hsa-miR-23a-3p, hsa-miR-346, hsa-miR-381-3p, hsa-miR-218-5p, hsa-miR-342-3p, hsa-miR-648, hsa-miR-221-3p, hsa-miR-186-5p, hsa-miR-23a-5p, hsa-miR-1298-5p, hsa-miR-6888-5p, hsa-miR-206, hsa-miR-20a-5p, hsa-miR-651-5p, hsa-miR-595, hsa-miR-200a-3p, hsa-miR-130a-3p, hsa-miR-222-3p, hsa-miR-23b-3p, hsa-miR-4266, hsa-miR-1-3p
